negative regulation of nephron tubule epithelial cell differentiation (GO:0072183)
Homo sapiens, miEAA, GO Annotations indirect mature

microRNAs (4):
hsa-miR-200c-3p, hsa-miR-21-5p, hsa-miR-451a, hsa-miR-93-5p
